FSCB (Homo sapiens): relations recorded in MSigDB transcription factor motif sets

FSCB has its expression controlled by ATF3; HSF1; HSF2.